# Abnormal Innervation Pattern To Muscle MP:0001052

Organism: Mus musculus
Source: Enrichr library MGI Mammalian Phenotype Level 4 2024
Set type: genes associated with a phenotype
Resource: http://www.informatics.jax.org/

Genes (25):
Agrn, Cacna1s, Chat, Chrna1, Clip3, Dok7, Ecel1, Eef1a2, Epha4, Etv1, Etv4, Gars1, Gdnf, Gfra1, Ighmbp2, Kif21a, Musk, Ngfr, Ntf3, Ntf5, Ret, Scyl1, Ss18l1, Top2b, Unc5c
